Organism: Homo sapiens
Source: Harmonizome dataset DGIdb Drug Targets 2026
Set type: drug
Association: protein-drug associations by data aggregation and curation
Measurement: association by data aggregation

Genes (11):
MAP3K20, CSNK1D, MAP4K5, MAP4K4, CLK4, AURKB, ADORA2B, ADORA1, ADORA3, ADORA2A, FLT3

Gene set: LAS38096
Link: https://dgidb.org/results?searchType=drug&searchTerms=LAS38096
